Gene list: samd9
Species: Homo sapiens
Database: Harmonizome dataset GeneRIF Biological Term Annotations
Description: sterile alpha motif domain containing 9. This gene encodes a sterile alpha motif domain-containing protein. The encoded protein localizes to the cytoplasm and may play a role in regulating cell proliferation and apoptosis. Mutations in this gene are the cause of normophosphatemic familial tumoral calcinosis. Alternate splicing results in multiple transcript variants that encode the same protein.[provided by RefSeq, Jul 2010] (NCBI Entrez Gene Database, 54809)
Set type: biological term
Association: gene-biological term associations from literature-supported statements describing functions of genes
Measurement: association by literature curation

Genes (4):
- SAMD9 (sterile alpha motif domain containing 9)
- RGL2 (ral guanine nucleotide dissociation stimulator like 2)
- EGR1 (early growth response 1)
- TNF (tumor necrosis factor)
